Organism: Homo sapiens
Source: miEAA, NPInter precursor

microRNAs (1):
- hsa-mir-6807

microRNA set: NONHSAG013991
